Organism: Homo sapiens
Source: Rat Genome Database disease ontology annotations
Evidence codes: IAGP association of genotype and phenotype

Genes annotated directly (2):
- AP2M1 (adaptor related protein complex 2 subunit mu 1): IAGP from ClinVar; IAGP from OMIM; IAGP from ClinVar PMID:17576681; 2 more
- PIP5K1A (phosphatidylinositol-4-phosphate 5-kinase type 1 alpha): IAGP from ClinVar PMID:25741868

Disease: autosomal dominant intellectual developmental disorder 60 with seizures
An autosomal dominant intellectual developmental disorder characterized by global developmental delay apparent in infancy, followed by onset of seizures in the first years of life that has material basis in heterozygous mutation in the AP2M1 gene on chromosome 3q27.
Identifier: DOID:0061050
Synonyms: autosomal dominant intellectual developmental disorder 60; autosomal dominant mental retardation 60; autosomal dominant mental retardation 60 with seizures; intellectual developmental disorder 60 with seizures; MRD60
Parent terms: is a autosomal dominant intellectual developmental disorder; is a epilepsy
